Organism: Caenorhabditis elegans
Source: Gene Ontology annotations
Aspect: biological process
Evidence codes: IDA direct assay; IGI genetic interaction; IMP mutant phenotype

Genes annotated directly (8):
- daf-11 (Receptor-type guanylate cyclase daf-11;guanylate cyclase): involved in, IMP PMID:11677050
- dbl-1 (Protein dbl-1): involved in, IGI with sup-17 PMID:28068334
- sma-10 (Leucine-rich repeats and immunoglobulin-like domains protein sma-10): involved in, IDA PMID:20502686
- sma-3 (Dwarfin sma-3): involved in, IGI with sup-17 PMID:28068334
- sma-6 (Serine/threonine-protein kinase receptor sma-6): involved in, IGI with sup-17 PMID:28068334
- sup-17 (Disintegrin and metalloproteinase domain-containing protein 10 homolog): involved in, IGI with dbl-1, sma-3, sma-6 PMID:28068334; IMP PMID:28068334
- tsp-12 (Tetraspanin-12): involved in, IGI with tsp-14 PMID:28068334
- ubh-1 (Ubiquitin carboxyl-terminal hydrolase): involved in, IGI with daf-1 PMID:32371398; IGI with daf-7 PMID:32371398; IGI with daf-14 PMID:32371398; IMP PMID:32371398

GO term: positive regulation of transforming growth factor beta receptor signaling pathway
Any process that activates or increases the frequency, rate or extent of TGF-beta receptor signaling pathway activity.
Identifier: GO:0030511
Synonyms: positive regulation of TGF-beta receptor signaling pathway; positive regulation of TGFbeta receptor signaling pathway; positive regulation of transforming growth factor beta receptor signalling pathway; up regulation of transforming growth factor beta receptor signaling pathway; up-regulation of transforming growth factor beta receptor signaling pathway; upregulation of transforming growth factor beta receptor signaling pathway
Parent terms: is a regulation of transforming growth factor beta receptor signaling pathway; is a positive regulation of transmembrane receptor protein serine/threonine kinase signaling pathway; is a positive regulation of cellular response to transforming growth factor beta stimulus
Regulates: positively regulates transforming growth factor beta receptor signaling pathway
